regulation of axon regeneration (GO:0048679)
Mus musculus, miEAA, GO Annotations indirect mature

microRNAs (72):
- mmu-let-7b-5p
- mmu-miR-101a-3p
- mmu-miR-101b-3p
- mmu-miR-10a-5p
- mmu-miR-10b-5p
- mmu-miR-1192
- mmu-miR-124-3p
- mmu-miR-136-5p
- mmu-miR-144-3p
- mmu-miR-145a-5p
- mmu-miR-148a-3p
- mmu-miR-149-5p
- mmu-miR-152-3p
- mmu-miR-15a-5p
- mmu-miR-17-5p
- mmu-miR-181a-5p
- mmu-miR-186-5p
- mmu-miR-18a-5p
- mmu-miR-1958
- mmu-miR-1969
- mmu-miR-1983
- mmu-miR-19a-3p
- mmu-miR-19b-3p
- mmu-miR-1a-3p
- mmu-miR-205-5p
- mmu-miR-20a-5p
- mmu-miR-214-3p
- mmu-miR-216a-5p
- mmu-miR-217-5p
- mmu-miR-2183
- mmu-miR-21a-5p
- mmu-miR-224-5p
- mmu-miR-23a-5p
- mmu-miR-26a-5p
- mmu-miR-26b-5p
- mmu-miR-296-3p
- mmu-miR-301a-3p
- mmu-miR-324-3p
- mmu-miR-335-3p
- mmu-miR-340-5p
- mmu-miR-344d-3p
- mmu-miR-344e-3p
- mmu-miR-345-3p
- mmu-miR-3473a
- mmu-miR-34b-5p
- mmu-miR-365-3p
- mmu-miR-369-3p
- mmu-miR-374b-5p
- mmu-miR-410-3p
- mmu-miR-412-3p
- mmu-miR-425-5p
- mmu-miR-463-3p
- mmu-miR-466f-5p
- mmu-miR-466h-5p
- mmu-miR-466j
- mmu-miR-466m-5p
- mmu-miR-466q
- mmu-miR-486a-5p
- mmu-miR-494-3p
- mmu-miR-495-3p
- mmu-miR-499-5p
- mmu-miR-5116
- mmu-miR-568
- mmu-miR-669m-5p
- mmu-miR-687
- mmu-miR-696
- mmu-miR-703
- mmu-miR-758-3p
- mmu-miR-7a-5p
- mmu-miR-7b-5p
- mmu-miR-802-5p
- mmu-miR-9-5p
